Organism: Homo sapiens
Source: miEAA, miRPathDB GO Biological process mature

microRNAs (1):
hsa-miR-145-5p

microRNA set: lipophagy
